# PMC6369536-LSA-2018-00228 TableS4.xlsx-Summary aKG Effect DEG Lists-143B RMA Process 101 DEGs Included Exclusively In Down Rho 0 Rho Enhanced

Organism: Homo sapiens
Source: Enrichr library Rummagene signatures
Set type: gene sets mined from supplementary tables of open-access papers
Resource: https://rummagene.com/

Labelled down (83):
- ACTRT3 (actin related protein T3)
- ARRDC4 (arrestin domain containing 4)
- ATF7IP2 (activating transcription factor 7 interacting protein 2)
- BMP4 (bone morphogenetic protein 4)
- CCL28 (C-C motif chemokine ligand 28)
- CD93 (CD93 molecule)
- COQ10B (coenzyme Q10B)
- COX18 (cytochrome c oxidase assembly factor COX18)
- CYP2U1 (cytochrome P450 family 2 subfamily U member 1)
- DBT (dihydrolipoamide branched chain transacylase E2)
- DLG3 (discs large MAGUK scaffold protein 3)
- DRC9 (dynein regulatory complex subunit 9)
- ELOVL6 (ELOVL fatty acid elongase 6)
- EPHX4 (epoxide hydrolase 4)
- EVI2A (ecotropic viral integration site 2A)
- FOXA2 (forkhead box A2)
- GASK1A (golgi associated kinase 1A)
- GATM (glycine amidinotransferase)
- GBP1 (guanylate binding protein 1)
- GBP2 (guanylate binding protein 2)
- GBP3 (guanylate binding protein 3)
- GOLPH3L (golgi phosphoprotein 3 like)
- GSAP (gamma-secretase activating protein)
- H2AC4 (H2A clustered histone 4)
- H2AC8 (H2A clustered histone 8)
- H2AJ (H2A.J histone)
- H2BC5 (H2B clustered histone 5)
- HOXB5 (homeobox B5)
- HOXB6 (homeobox B6)
- HOXB7 (homeobox B7)
- HSPA2 (heat shock protein family A (Hsp70) member 2)
- IDH1 (isocitrate dehydrogenase (NADP(+)) 1)
- IFT81 (intraflagellar transport 81)
- LNX1 (ligand of numb-protein X 1)
- LRIF1 (ligand dependent nuclear receptor interacting factor 1)
- MAGEL2 (MAGE family member L2)
- MAML3 (mastermind like transcriptional coactivator 3)
- MANSC1 (MANSC domain containing 1)
- MBOAT1 (membrane bound glycerophospholipid O-acyltransferase 1)
- NMI (N-myc and STAT interactor)
- NOVA1 (NOVA alternative splicing regulator 1)
- NRROS (negative regulator of reactive oxygen species)
- PARP8 (poly(ADP-ribose) polymerase family member 8)
- PEX11A (peroxisomal biogenesis factor 11 alpha)
- PLPP6 (phospholipid phosphatase 6)
- POLI (DNA polymerase iota)
- PRTG (protogenin)
- PSRC1 (proline and serine rich coiled-coil 1)
- RBM15 (RNA binding motif protein 15)
- RBM43 (RNA binding motif protein 43)
- RGCC (regulator of cell cycle)
- RHOC (ras homolog family member C)
- RHOJ (ras homolog family member J)
- RNASEL (ribonuclease L)
- SAMD5 (sterile alpha motif domain containing 5)
- SAV1 (salvador family WW domain containing protein 1)
- SC5D (sterol-C5-desaturase)
- SCAI (suppressor of cancer cell invasion)
- SH3GL3 (SH3 domain containing GRB2 like 3, endophilin A3)
- SIX4 (SIX homeobox 4)
- SLC16A4 (solute carrier family 16 member 4)
- SLC40A1 (solute carrier family 40 member 1)
- SLFN11 (schlafen family member 11)
- SLFN13 (schlafen family member 13)
- SNN (stannin)
- SORD (sorbitol dehydrogenase)
- SPATA7 (spermatogenesis associated 7)
- SREK1IP1 (SREK1 interacting protein 1)
- STN1 (STN1 subunit of CST complex)
- STRIP2 (striatin interacting protein 2)
- STYX (serine/threonine/tyrosine interacting protein)
- SYNJ2BP (synaptojanin 2 binding protein)
- TMEM107 (transmembrane protein 107)
- TOB1 (transducer of ERBB2, 1)
- TRIM27 (tripartite motif containing 27)
- TRIM45 (tripartite motif containing 45)
- TRIM59 (tripartite motif containing 59)
- TSPYL4 (TSPY like 4)
- TTC39B (tetratricopeptide repeat domain 39B)
- TXNIP (thioredoxin interacting protein)
- ZNF268 (zinc finger protein 268)
- ZNF426 (zinc finger protein 426)
- ZNF484 (zinc finger protein 484)

Study: PMC6369536
